Organism: Homo sapiens
Source: ChEA3 tissue library, adipose
Content: genes co-expressed with the factor in samples of this tissue

Co-expressed genes (300):
MUSK, TCF21, NKX3-2, NALCN, RP11-452K12.6, KCNK1, RP11-64B16.2, AC138744.2, PAPPA, SLC10A1, ACTG1P18, CHCHD4P5, TULP2, COL11A1, TTC23L, AC067945.3, RP11-462D18.2, ENTPD7, ITPRIP, PWWP3B, RP11-727F15.14, PDE1A, TAFA2, A3GALT2, FUT5,
RP11-430G17.1, RP11-739N20.3, PANX2, SLC22A17, PTGES, GABRA5, OR11M1P, RP11-512N21.1, GRIN3B, DKK3, KRT8P19, PTGDS, TRIM67, MMP23B, DEPTOR, MPZL1, WEE1, CPZ, ZMAT3, GPR150, SLC2A12, ANTXR1, CYP1B1, CRLF1, ART1,
IGFBP4, GADD45A, ICAM4, CHPF, H1-9P, TFAP2E, NFASC, THBS2, LAMA1, PLSCR2, KDM5B, CRISPLD2, RP3-431A14.4, RP11-9M16.3, DKK1, DPPA5P4, AC090283.3, DIRAS2, PCDHB2, KRT18P22, PRUNE2, GGN, SRRM3, FDPSP3, PEBP4,
ISL2, NID2, RPL23AP93, SLC2A10, SH3PXD2A, MMP23A, USP35, PAPPA2, IL33R, B3GNT9, PLEKHG7, MATN3, H4C12, DNAJC1, FBXO32, PDPN, RP11-494K3.2, DPRXP1, MELTF, ADRA2C, SLC12A8, TRAM2, PCDHA12, SCG2, KCNE4,
P3H4, CRACD, SLC17A5, ENDOD1, RP11-181C21.4, BICD1P1, WIPI1, BMP1, MAB21L2, CYB561A3, BUD13P1, COL1A2, MFGE8, STC2, GALNT10, ARL4D, KLHL38, RP11-779O18.2, FABP2, ADAMTS2, FZD2, TCEAL3, PLK2, IGFBP2, PTCHD4,
PCDHGB1, PCDHA2, SMIM43, PTGS1, CCDC190, AMH, NRP2, FGF7, ELL2, SMO, COL4A5, ICAM5, FRG2B, WLS, ROR2, RBM46, NR2F1, LCNL1, FHL2, CTD-2381F24.1, FIBIN, GDF15, CNTN5, DLX1, TGFB2,
ACE2, DNAJC6, SKOR2, NBL1, NLRP2, DLX2, METTL15P1, PAMR1, POLG2, LHX8, RP11-342F17.1, CFL1P3, ZIC5, DDB1, MSX2, PPP1R15A, ELK1, SULT1E1, TPRA1, PI15, MTATP6P15, SOX15, FCF1P5, CCDC8, SLC38A2,
PCDHGB6, TMEM198, ADAM23, PTK7, SLC22A1, MAGED1, CHMP1B, APLP1, TMEM59L, KCNJ12, COL1A1, MTCO3P15, FAM171B, PRDX3P2, CASTOR2, ZSCAN1, CPLANE2, DYRK3, FRZB, SMYD3, GPR78, CHST2, LPAR1, AC006355.3, KIAA1755,
ALOX15B, CERCAM, INHA, CLDN19, PRSS35, SGK1, PCDHA11, FLRT3, SHISA4, MED28P1, PCDHGB4, MORF4L2, SMPDL3A, PLCH1, GLRX, CIMAP1A, TGIF1, CHSY3, ABCC1, RP11-339B21.8, PGAM5P1, CBX4, CD82, FBXO16, FHDC1,
NR2F2, CHST7, CYP21A1P, QSOX1, SIX4, LINC03040, CTD-2138O14.1, TUT7, TCEAL9, CACNA1H, NID1, PCDHGA4, KLF5, LAYN, SERINC2, SMPD1, FNDC7, RAMP1, CTXN1, CUL4B, CTSA, DZIP1, OBSL1, P3H2, GHSR,
OR10J1, LATS2, SPEG, ERCC6, P4HA3, FNDC10, PIK3R2, PAPLN, SULT4A1, SLC4A11, VKORC1, COL27A1, PRKAB2, FAM3C2P, CUL7, DAPK3, MAGED2, SLC16A4, AP004290.1, ERBB2, FAT3, CHPF2, GGCX, OBSCN-AS1, HES1,
SLC35G5, ZNF497, FER1L4, PLXNB2, RP11-1167A19.6, BEX3, ADAMTS7, CRYBA1, GPX8, RP11-384A12.1, MTND6P18, RIMBP3, SALL1, JUN, KCNK12, RP11-344N10.4, AC017104.4, BCAT1, GLG1, ARSK, CCNJP2, CDKN2A, SLC39A7, SLC9D1, VWCE

Transcription factor: BARX1 (BARX homeobox 1)
